# Ectopia Lentis

Organism: Homo sapiens
Source: Enrichr library GeDiPNet 2023
Set type: genes associated with a disease
Resource: http://gedipnet.bicnirrh.res.in/

Genes (29):
ADAMTS10 FBN1 COL11A1 TAP2 PORCN EXOC6B AASS TAP1 ASPH COL5A2 COL2A1 NDP HSPG2 CPAMD8 MOCS2 B3GALT6 COL1A1 TAPBP ADAMTSL4 ADAMTSL4-AS2 FOXE3 FBN2 LTBP2 BCOR ADAMTS17
SUOX CBS COL5A1 COL18A1
